Gene set: liver primordium
Species: Danio rerio
Database: FishEnrichr library Phenotype GeneRIF
Set type: genes linked to the term through PubMed papers that mention both

Genes (19):
bmp2a, ppp1r12a, prox1a, a2m2e, fgf10a, rbmx, 192346, osbpl2b, sox32, fabp2, chrd, ptf1a, osbpl2a, angptl1a, angptl2b, nr5a1a, bmp2b, her5, angptl6
